GO term: cortisol metabolic process
Species: Homo sapiens
Database: Gene Ontology annotations
Description: The chemical reactions and pathways involving cortisol, the steroid hormone 11-beta-17,21-trihydroxypregn-4-ene-3,20-dione. Cortisol is synthesized from cholesterol in the adrenal gland and controls carbohydrate, fat and protein metabolism and has anti-inflammatory properties.
Identifier: GO:0034650
Synonyms: cortisol metabolism
Parent terms: is a glucocorticoid metabolic process; is a primary alcohol metabolic process; is a ketone metabolic process; is a olefinic compound metabolic process; is a tertiary alcohol metabolic process
Child terms with annotated genes: cortisol biosynthetic process (5)
Aspect: biological process
Evidence codes: IBA biological aspect of ancestor; IMP mutant phenotype

Genes annotated directly (4):
- CYP11A1 (cytochrome P450 family 11 subfamily A member 1): involved in, IBA
- CYP11B1 (cytochrome P450 family 11 subfamily B member 1): involved in, IBA
- CYP11B2 (cytochrome P450 family 11 subfamily B member 2): involved in, IBA
- HSD11B2 (hydroxysteroid 11-beta dehydrogenase 2): involved in, IMP PMID:8538347

Further genes annotated to more specific terms (3):
- CACNA1H (calcium voltage-gated channel subunit alpha1 H)
- CYP17A1 (cytochrome P450 family 17 subfamily A member 1)
- CYP21A2 (cytochrome P450 family 21 subfamily A member 2)
